germ cell compartment size variant WBPhenotype:0001973
Caenorhabditis elegans, WormEnrichr library Phenotypes WormBase 2018

Set type: genes associated with a phenotype

Genes (179):
spk-1, hsp-90, fem-3, dhc-1, rpt-3, vha-14, gck-1, gna-2, lin-41, copb-2, ptr-2, rpn-6.1, snr-6, atln-1, F21D5.7, let-526, hcp-3, lmn-1, hrpr-1, rpl-23, gld-1, uba-1, nhr-25, pas-3, vps-45,
rpt-4, nmt-1, C36A4.4, snap-29, tbg-1, nssp-34, gfat-2, algn-2, sec-16A.1, unc-45, hmgr-1, ptc-1, rpt-1, vha-12, lam-1, ZC376.8, nud-1, vha-10, sec-24.1, ppk-1, hsp-1, efr-3, ostd-1, snap-1, rpc-2,
atx-2, stt-3, agef-1, eif-3.D, szy-4, spin-2, C37C3.2, cyk-4, wee-1.3, dvc-1, F48G7.5, vtip-1, cyk-7, vha-13, kin-18, 21ur-14273, F22G12.3, ran-2, ubq-1, noca-1, T07G12.8, hmgs-1, sec-12, smgl-1, gfat-1,
Y41E3.1, ZK686.3, gld-2, fbxa-215, T01C3.11, ifet-1, adr-1, Y54G2A.15, Y39B6A.49, pgm-3, vha-1, etc-1, cdc-25.1, sec-24.2, let-767, tba-1, acs-1, snr-4, C56A3.9, E02H9.3, clec-208, nhr-8, sec-23, act-5, gld-3,
Y51H7C.41, Y57G7A.5, vha-19, Y57E12AL.6, uri-1, D2005.1, Y75B12A.1, oma-1, cyb-3, iff-1, aps-1, ptc-2, pcf-11, cogc-4, Y32G9B.1, sca-1, C49A9.9, kin-19, snx-14, C56A3.10, ani-2, Y51A2A.4, hel-1, ints-4, F35C5.3,
K06B9.2, pbs-2, mam-4, cap-1, rog-1, rpsa-1, rab-8, C11E4.6, tpxl-1, F40H6.6, W02A11.6, copd-1, T04A8.7, ZC247.1, egg-4, cgh-1, C47G2.3, egg-6, let-502, snr-1, ccf-1, pas-4, F59H6.3, syx-5, copa-1,
cyk-3, egg-5, mog-7, sly-1, npp-7, act-4, T02H6.3, zmp-2, mfsd-13.2, fos-1, dut-1, lin-45, knl-2, paa-1, air-1, F10E7.3, srpa-68, K10F12.6, fasn-1, sar-1, eef-2, evl-20, cwf-19L2, rpn-7, nhr-23,
pas-5, tat-5, ran-1, rga-3
